Lung-club Cell
Homo sapiens, Enrichr library Tabula Sapiens

Set type: marker genes of a cell type
Resource: https://tabula-sapiens-portal.ds.czbiohub.org/

Genes (100):
MT-ND3, RPL14, RPL5, SLPI, RPL13A, TMSB4X, RPS24, RPS9, RPL12, RPL30, GSTP1, TPT1, ADIRF, ZFP36L1, S100A6, RPL35, RPS15, RPS29, RPL3, RPS2, RPL6, RPS7, RPS19, RPL34, RPS3A,
SCGB3A1, RPL37A, RPS21, RPS27, RPL41, H3-3B, MT-CO2, RPL29, RPL9, PTMA, RPL37, SCGB3A2, RPS14, UBA52, RPL10A, MT-ATP6, RPS25, RNASE1, FABP5, NACA, SFTPB, RPL19, MT-CO3, MT-ND2, RACK1,
CYB5A, RPS3, RPS4X, RPL8, RPLP0, MT-CYB, RPL26, FTL, RPL39, RPL36, MT-ND4, RPL18, RPL7A, RPL28, RPS20, RPS26, RPL35A, RPSA, RPS8, RPS13, RPS18, EEF1A1, PIGR, MT-ND1, SCGB1A1,
RPS11, RPL23A, RPS15A, RPL11, RPLP1, B2M, RPL27A, RPS23, FTH1, MT-CO1, RPL15, RPS16, RPLP2, SFTPC, HOPX, MGST1, RPS28, RPL32, RPS5, RPL21, RPS6, WFDC2, RPS27A, RPL18A, FAU
